Organism: Homo sapiens
Source: miEAA, GO Annotations indirect mature

microRNAs (73):
hsa-miR-29c-3p, hsa-miR-6888-3p, hsa-miR-29b-3p, hsa-miR-4667-3p, hsa-miR-3150a-5p, hsa-miR-6783-3p, hsa-miR-6867-3p, hsa-miR-26b-3p, hsa-miR-371a-5p, hsa-miR-29a-3p, hsa-miR-935, hsa-miR-6513-3p, hsa-miR-4742-3p, hsa-miR-130b-5p, hsa-miR-1197, hsa-miR-1260a, hsa-miR-6813-3p, hsa-miR-1260b, hsa-miR-2116-5p, hsa-miR-6873-3p, hsa-miR-6744-3p, hsa-miR-1470, hsa-miR-6809-3p, hsa-miR-3117-5p, hsa-miR-660-3p,
hsa-miR-600, hsa-miR-6817-3p, hsa-miR-4700-3p, hsa-miR-4753-3p, hsa-miR-1343-3p, hsa-miR-6756-3p, hsa-miR-5088-3p, hsa-miR-8079, hsa-miR-3127-3p, hsa-miR-4743-3p, hsa-miR-6749-3p, hsa-miR-4436a, hsa-miR-5683, hsa-miR-6852-5p, hsa-miR-4685-3p, hsa-miR-492, hsa-miR-1245a, hsa-miR-335-5p, hsa-miR-6845-3p, hsa-miR-6833-3p, hsa-miR-6742-3p, hsa-miR-6871-3p, hsa-miR-939-3p, hsa-miR-4778-5p, hsa-miR-378g,
hsa-miR-3910, hsa-miR-506-3p, hsa-miR-5000-3p, hsa-miR-124-3p, hsa-miR-4768-5p, hsa-miR-4287, hsa-miR-1224-3p, hsa-miR-212-5p, hsa-miR-6878-3p, hsa-miR-6875-3p, hsa-miR-5682, hsa-miR-3150b-5p, hsa-miR-676-5p, hsa-miR-148b-3p, hsa-miR-7113-3p, hsa-miR-942-5p, hsa-miR-4757-5p, hsa-miR-6741-3p, hsa-miR-7110-3p, hsa-miR-4521, hsa-miR-3714, hsa-miR-4469, hsa-miR-1306-5p

microRNA set: toxic substance binding (GO:0015643)
